# bacterial-type flagellum hook

Organism: Homo sapiens
Source: Enrichr library Jensen COMPARTMENTS
Set type: proteins located in a subcellular compartment
Resource: http://compartments.jensenlab.org/

Genes (25):
- ANPEP (alanyl aminopeptidase, membrane)
- CA2 (carbonic anhydrase 2)
- CELA3A (chymotrypsin like elastase 3A)
- CELA3B (chymotrypsin like elastase 3B)
- CRISP1 (cysteine rich secretory protein 1)
- CTRL (chymotrypsin like)
- DAZAP2 (DAZ associated protein 2)
- DMTN (dematin actin binding protein)
- EEF1A1 (eukaryotic translation elongation factor 1 alpha 1)
- ELANE (elastase, neutrophil expressed)
- FKBP2 (FKBP prolyl isomerase 2)
- HAP1 (huntingtin associated protein 1)
- HDAC11 (histone deacetylase 11)
- INHA (inhibin subunit alpha)
- KCMF1 (potassium channel modulatory factor 1)
- LARS1 (leucyl-tRNA synthetase 1)
- LARS2 (leucyl-tRNA synthetase 2, mitochondrial)
- NFYB (nuclear transcription factor Y subunit beta)
- PYDC1 (pyrin domain containing 1)
- S100A8 (S100 calcium binding protein A8)
- SERPINA4 (serpin family A member 4)
- SPI1 (Spi-1 proto-oncogene)
- TLR5 (toll like receptor 5)
- TWIST1 (twist family bHLH transcription factor 1)
- VDAC1 (voltage dependent anion channel 1)
